Gene list: Spinocerebellar ataxia type 17 ORPHA:98759
Species: Homo sapiens
Database: Enrichr library Orphanet Augmented 2021
Set type: genes associated with a disease
Resource: http://www.orphadata.org/

Genes (101):
CHAC2, PINX1, MTFR2, INTS12, ZNF830, EXOSC1, YEATS4, MIS18A, ALKBH1, ZUP1, HAUS1, DKC1, PMAIP1, NGDN, SAAL1, NIP7, PDCD2, GPN1, KTI12, MAGOH, POC5, EXOSC3, TOE1, HAUS8, EXOSC8,
HNRNPA1L3, MED30, PUS3, FBXO5, POLR1H, SPRTN, TAF1A, DBR1, CLP1, DUSP12, POLR1C, EZH2, PDSS1, SNRPF, PCGF1, LSM2, PRPF4, C18ORF21, TIPIN, GAR1, RPF1, CBLL1, RIOK1, LSM6, PPIH,
COIL, FSAF1, TRMT6, SFR1, TBP, PDCD2L, CCDC59, DDX20, EXOSC9, BUD13, FASTKD3, PDCL3, PAK1IP1, DBF4, CDC123, HSPA14, LRR1, MED27, POLG2, ATF1, RPP21, BORA, CDK7, RNF113A, DAXX,
RPP38, KATNA1, CUTC, SF3A3, COX10, LTV1, RAE1, RFC4, SS18L2, KANSL2, SNRPA1, LYAR, NIFK, UQCC6, WDR53, PMS2P1, NXT1, FDXACB1, TAF5, PRIM1, UBIAD1, THAP1, TFB1M, TMA16, NOP16,
ZBTB49
